Organism: Homo sapiens
Source: Enrichr library Rare Diseases AutoRIF ARCHS4 Predictions
Set type: genes associated with a disease
Resource: https://amp.pharm.mssm.edu/geneshot/

Genes (200):
ABCA7, ACIN1, ADAR, ADCY7, AHCTF1, AHNAK, AKAP13, AKNA, ANAPC2, ANKRD11, ARHGAP21, ARHGAP4, ARHGAP45, ARID1A, ASXL1, ATM, ATXN2L, BAZ2A, BLTP1, BRD2, CABIN1, CAMK4, CARMIL2, CBL, CCDC88B,
CCDC88C, CDK5RAP2, CDKN1B, CHD3, CIC, CKAP5, CLASRP, CNOT1, CPSF7, CREBBP, CSK, CSNK1G2, CUL9, CYTH1, DCAF15, DDX17, DENND4B, DGKD, DGKZ, DIAPH1, DNHD1, DNM2, DYNC1H1, EHBP1L1, EP300,
EP400, ERBIN, ESPL1, ETS1, EVL, FAM193B, FAM53B, FMNL1, GATAD2B, GCN1, GP1BA, GRAP2, GRK2, GRK6, HCFC1, HECTD4, HERC1, HNRNPU, HNRNPUL1, HP1BP3, HTT, HUWE1, IKZF1, INCENP, INPP4A,
IQSEC1, KAT6A, KDM2A, KDM5C, KIFC1, KLF13, KMT2A, KMT2B, KMT2C, KMT2D, LDLRAP1, LENG8, LRCH4, MACF1, MADD, MAPK8IP3, MARF1, MAX, MBNL1, MCM3AP, MECP2, MED13L, MINK1, MKI67, MLLT6,
MPRIP, MTCL2, MTPN, MYCBP2, MYO9B, NBEAL2, NCAPD2, NDOR1, NIN, NLRC5, NLRP1, NPLOC4, NR2C2, NSD2, NSD3, NUMA1, NUP153, NUP210, OGT, PACS1, PCGF5, PCNX1, PHRF1, PI4KA, PITPNM2,
PKD1P1, PLCB2, PLCG1, POGZ, POLR2A, PPP1R9B, PPP3R1, PPP6R1, PRC1, PRDM2, PRKDC, PRPF8, PRR12, PRRC2A, PRRC2B, PTP4A2, RASA3, RASGRP2, RBM33, RGS18, RNF169, RNF213, RP11-958N24.1, RPTOR, RUFY1,
SBF1, SETD1B, SF1, SFPQ, SIN3B, SMARCC2, SMC1A, SMCR8, SMG1, SP1, SPEN, SPTAN1, SRCAP, SRRM2, SSH2, STRN, SUGP2, SUN2, SYMPK, SYNE2, TASOR2, TCF20, TCF7, TENT4A, TEP1,
TET3, TLN1, TMC8, TMEM63A, TMPO, TNK2, TRAPPC10, TRIP12, TRRAP, TUBB1, TYK2, UBR4, UBTF, UPF1, USP24, VPS13D, WASH5P, WDR26, WDR82, WIPF1, WNK1, YLPM1, ZBTB40, ZFP91, ZNF592

Gene set: Microcephalic osteodysplastic primordial dwarfism type 1
